Gene set: Creatine deficiency X-linked
Species: Homo sapiens
Database: Enrichr library Rare Diseases AutoRIF ARCHS4 Predictions
Set type: genes associated with a disease
Resource: https://amp.pharm.mssm.edu/geneshot/

Genes (200):
CPB2, SERPINC1, TGOLN2, NOMO2, CTSA, SLC28A1, TMEM63B, CYP2C9, INF2, PTPA, PACSIN2, FCGRT, PACSIN3, CHMP4B, BAG6, APOC1, SMG5, RAB5C, ACO2, ARHGEF11, DNASE1L1, SLC22A1, IL13RA1, TMBIM1, RUSF1,
PDXK, KNG1, SELENOP, FLII, WDR81, HJV, HGD, PNPLA6, AKT1, FOXO4, TRIP10, POR, ZNF768, CTDSP1, ANXA11, ZNF865, PCK2, SLCO1B1, SPR, PPP6R2, CD68, TNS3, SLC27A4, ARHGEF10L, GAS2L1,
GAA, DCAF6, RP5-966M1.6, NOP9, CYP2J2, C1QC, NAGLU, WDTC1, ZSWIM8, KIF1C, IRAK1, LAMP1, HPR, ANAPC2, ABCD1, SUPT6H, ISY1-RAB43, HDLBP, TAOK2, USF2, SEC16B, HAO1, SBNO2, HS1BP3, INPPL1,
SEC61A1, AKT1S1, ATG9A, APOC4-APOC2, ILRUN, LRP5, SIRPA, ACSM5, RXRA, ADAM15, UPF1, CTSZ, PLEKHM2, STOM, DNM2, TMEM127, ERGIC1, CLUH, GNS, SLC39A7, CLPTM1, BAAT, TPCN1, CYP4F2, GPT,
MYO18A, TICAM1, SDF4, TFE3, CRAT, CERS2, HEXB, UGT2B7, ANO6, ACP2, GLUD1, BSG, STEAP3, EPHX1, MAPKAPK2, NOMO1, P4HB, SQSTM1, STK40, SEPHS2, PC, OGDH, MAOB, SLC38A10, TST,
SLC36A1, DVL1, MAFG, ACADVL, ATRN, VPS37C, RAB35, SCARB2, SLC38A3, CENPB, NUCB1, LGALS3BP, TBC1D9B, PRKACA, SPSB1, GRN, H6PD, GRINA, PROC, CREG1, HPN, CAPNS1, SRXN1, MGAT4B, TOM1,
CTDNEP1, NR1H4, HECTD3, RILP, PICALM, MFN2, SLC2A2, MAN2B1, GJB1, ADIPOR2, GNB2, MOGS, ORM2, ENTPD5, FURIN, STBD1, PSAP, OPTN, C2, AGPAT3, EHBP1L1, CLCN7, PAH, TPP1, PGM1,
SLC22A7, ESRRA, SLC4A2, F2, ZDHHC5, NFE2L1, CYP27A1, SERPINA4, FYCO1, MINK1, CTSD, MGAT1, SUCLG2, ALDH4A1, CYP2C18, IGF2R, CEBPB, LDHD, TCEA3, OGFR, AMBP, CFB, APH1A, KIAA2013, OSGIN1
